Phenotype: increased body fat mass
Species: Rattus norvegicus
Database: Rat Genome Database, Mammalian Phenotype annotations
Description: increased physical bulk or volume of fat in the whole body
Identifier: MP:0014142
Parent terms: is a abnormal body fat mass

Genes whose perturbation gives this phenotype (3):
- Krtcap3 (keratinocyte associated protein 3): PMID:36212147
- Adcy3 (adenylate cyclase 3): PMID:39632398
- Glp1r (glucagon-like peptide 1 receptor): PMID:35618993
